hematopoietic or lymphoid organ development
Xenopus tropicalis, Gene Ontology annotations

The process whose specific outcome is the progression of any organ involved in hematopoiesis (also known as hemopoiesis) or lymphoid cell activation over time, from its formation to the mature structure. Such development includes differentiation of resident cell types (stromal cells) and of migratory cell types dependent on the unique microenvironment afforded by the organ for their proper differentiation.

Identifier: GO:0048534
Synonyms: haematopoietic or lymphoid organ development; haemopoietic or lymphoid organ development; hemopoietic or lymphoid organ development
Parent terms: is a animal organ development; part of immune system development
Child terms with annotated genes: spleen development (2)
Aspect: biological process
Evidence codes: IEA electronic annotation

Genes annotated directly (1):
- ltbr (lymphotoxin beta receptor): acts upstream of or within, IEA

Further genes annotated to more specific terms (2):
rpsa, tcf21
